Gene set: Glial cell_Colon_Human
Species: Homo sapiens
Database: Harmonizome dataset CellMarker Gene-Cell Type Associations
Description: Glial cell cell from Colon tissue from Human (CL_0000125) (CellMarker)
Set type: cell type
Association: gene-cell type associations by data aggregation
Measurement: association by data aggregation

Genes (22):
TAGLN, BMP4, CDH5, PLVAP, WNT5B, XCR1, RBP7, CD36, ACKR1, SOX10, VWA1, SOX17, WNT2B, S100B, CD68, CLEC9A, MADCAM1, RSPO3, CCL11, ACTA2, CHI3L1, RGS5
